# tuberous sclerosis 2

Organism: Xenopus tropicalis
Source: Alliance of Genome Resources disease annotations
Evidence codes: IEA electronic annotation

A tuberous sclerosis that is characterized by hamartomas in multiple organ systems and has material basis in autosomal dominant inheritance of heterozygous mutation in the TSC2 gene, which encodes tuberin, on chromosome 16p13.

Associated genes (2):
- ifng (interferon gamma): implicated via orthology, IEA based on IFNG (Hsa)
- tsc2 (TSC complex subunit 2): implicated via orthology, IEA based on TSC2 (Hsa), gig (Dme), tsc2 (Dre)

Identifier: DOID:0080325
Synonyms: TSC2
Parent terms: is a tuberous sclerosis
